GO term: succinate-CoA ligase complex (GDP-forming)
Species: Canis lupus familiaris
Database: Gene Ontology annotations
Description: A heterodimeric enzyme complex, usually composed of an alpha and beta chain. Functions in the TCA cycle, hydrolyzing succinyl-CoA into succinate and CoA, thereby forming GTP.
Identifier: GO:0045244
Synonyms: succinyl-CoA synthetase, GDP-forming
Parent terms: is a succinate-CoA ligase complex
Aspect: cellular component
Evidence codes: IEA electronic annotation

Genes annotated directly (2):
- SUCLG1 (succinate-CoA ligase GDP/ADP-forming subunit alpha): part of, IEA
- SUCLG2 (succinate-CoA ligase GDP-forming subunit beta): part of, IEA
